Organism: Mus musculus (genes given as human orthologs)
Source: Harmonizome dataset MPO Gene-Phenotype Associations
Set type: phenotype
Association: gene-phenotype associations from phenotyping studies of knockout mice
Measurement: association by various assays depending on phenotype

Genes (24):
OVOL2, MAPK7, MYL7, SEMA3E, ACVRL1, WASF2, EFNB2, ZFP36L1, ENG, FLNA, CDH5, PTPRB, ADAM10, MIB1, PTPRJ, HIF1A, FOXO1, NKX2-5, PLXND1, TBX6, KRIT1, POGLUT1, POFUT1, PIK3CA

Gene set: abnormal intersomitic vessel morphology
any structural anomaly of the primary blood vessel sprouts that originate from the dorsal aorta and posterior cardinal vein and align dorsoventrally at the myotomal boundaries between somites (Mammalian Phenotype Ontology, MP_0012253)
Link: http://www.informatics.jax.org/searches/Phat.cgi?id=MP:0012253
